# 17982488-Table1

Organism: Homo sapiens
Source: Harmonizome dataset GeneSigDB Published Gene Signatures
Set type: PubMedID
Association: gene-PubMedID associations by PubMedID of publication reporting gene signature
Measurement: association by data aggregation

Genes (31):
- AURKA (aurora kinase A)
- CCNA2 (cyclin A2)
- CCNB1 (cyclin B1)
- CCNF (cyclin F)
- CDC20 (cell division cycle 20)
- CDC25B (cell division cycle 25B)
- CDC25C (cell division cycle 25C)
- CDK2 (cyclin dependent kinase 2)
- CDKN1A (cyclin dependent kinase inhibitor 1A)
- CDKN3 (cyclin dependent kinase inhibitor 3)
- CKS2 (CDC28 protein kinase regulatory subunit 2)
- DTYMK (deoxythymidylate kinase)
- G0S2 (G0/G1 switch 2)
- GAS2L1 (growth arrest specific 2 like 1)
- GTSE1 (G2 and S-phase expressed 1)
- HRAS (HRas proto-oncogene, GTPase)
- JAG2 (jagged canonical Notch ligand 2)
- KIF22 (kinesin family member 22)
- KIF23 (kinesin family member 23)
- LTBP2 (latent transforming growth factor beta binding protein 2)
- MAPRE2 (microtubule associated protein RP/EB family member 2)
- MCM6 (minichromosome maintenance complex component 6)
- MCM7 (minichromosome maintenance complex component 7)
- MYC (MYC proto-oncogene, bHLH transcription factor)
- NEDD9 (neural precursor cell expressed, developmentally down-regulated 9)
- RAN (RAN, member RAS oncogene family)
- SEPTIN9 (septin 9)
- SFN (stratifin)
- TP53 (tumor protein p53)
- TPX2 (TPX2 microtubule nucleation factor)
- UBE2C (ubiquitin conjugating enzyme E2 C)

Study: PMID:17982488
Link: http://genesigdb.org/genesigdb/signaturedetail.jsp?signatureId=17982488-Table1
